Relations of Homo sapiens ZFP90 in curated interaction databases, through Pathway Commons

ZFP90 interacts with ABI2 (IntAct/BioGRID) [PMID 32296183]; ATPAF2 (IntAct/BioGRID) [PMID 32296183]; BOLA2 (BioGRID) [PMID 32296183]; BOLA2B (BioGRID) [PMID 32296183]; CCL1 (IntAct) [PMID 33179750]; CCNC (IntAct/BioGRID) [PMID 32296183]; CPNE7 (IntAct/BioGRID) [PMID 32296183]; CUL3 (BioGRID) [PMID 35563538]; ENKD1 (IntAct/BioGRID) [PMID 32296183]; EXOSC5 (IntAct/BioGRID) [PMID 32296183]; FOXP3 (IntAct) [PMID 23543754]; FRS3 (IntAct) [PMID 32296183]; GCC1 (IntAct/BioGRID) [PMID 32296183]; GLYCTK (IntAct/BioGRID) [PMID 32296183]; GTPBP3 (IntAct/BioGRID) [PMID 32296183]; HOXC8 (IntAct/BioGRID) [PMID 32296183]; IFNG (IntAct) [PMID 23543754]; IL2 (IntAct) [PMID 23543754]; LMO1 (IntAct/BioGRID) [PMID 32296183]; LONRF1 (IntAct/BioGRID) [PMID 32296183]; MALSU1 (IntAct/BioGRID) [PMID 32296183]; MLH1 (IntAct/BioGRID) [PMID 32296183]; NEK6 (IntAct/BioGRID) [PMID 32296183]; PKN1 (IntAct) [PMID 32296183]; PRKAB2 (IntAct/BioGRID) [PMID 32296183].
ZFP90 interacts with RNF4 (BioGRID) [PMID 29180619]; RPL13 (BioGRID) [PMID 33961781]; RPS19 (BioGRID) [PMID 33961781]; RUNX1T1 (IntAct/BioGRID) [PMID 32296183]; SUOX (IntAct) [PMID 32296183]; TBC1D22B (IntAct/BioGRID) [PMID 32296183]; TDRKH (IntAct/BioGRID) [PMID 32296183]; TEKT4 (IntAct/BioGRID) [PMID 32296183]; TNFSF9 (IntAct) [PMID 33179750]; TRAPPC6A (IntAct/BioGRID) [PMID 32296183]; TRIM28 (IntAct/BioGRID) [PMID 23543754, 33961781, 35271311].
ZFP90 is in a complex with FOXP3 (CORUM) [PMID 23543754]; TRIM28 (CORUM) [PMID 23543754].